hypoinsulinemic hypoglycemia with hemihypertrophy
Mus musculus, Alliance of Genome Resources disease annotations

An inherited metabolic disorder characterized by neonatal macrosomia, asymmetrical overgrowth, and recurrent, severe hypoinsulinemic hypoglycemia in infancy that has material basis in heterozygous activating mutation in the AKT2 gene on chromosome 19q13.2.

Identifier: DOID:0112263
Synonyms: HIHGHH; hypoinsulinemic hypoglycemia and body hemihypertrophy; HYPOINSULINEMIC HYPOGLYCEMIA AND HEMIHYPERTROPHY
Parent terms: is a autosomal dominant disease; is a Facial Hemihypertrophy; is a hypoglycemia
Evidence codes: IEA electronic annotation

Associated genes (1):
- Akt2 (Akt serine/threonine kinase 2): implicated via orthology, IEA based on AKT2 (Hsa)
